# Koolen-De Vries syndrome due to a point mutation

Organism: Homo sapiens
Source: Orphanet rare diseases and associated genes

Associated genes (1):
- KANSL1 (KAT8 regulatory NSL complex subunit 1): disease-causing germline mutation(s) (loss of function), PMID:22544363 PMID:22544367 PMID:20301783

Identifier: ORPHA:363965
Parent terms: is a Koolen-De Vries syndrome
